Organism: Canis lupus familiaris
Source: Gene Ontology annotations
Aspect: biological process
Evidence codes: IEA electronic annotation; ISS sequence or structural similarity

Genes annotated directly (2):
- TFAP2B (transcription factor AP-2 beta): involved in, IEA; ISS
- NIPBL (NIPBL cohesin loading factor): involved in, IEA

Further genes annotated to more specific terms (3):
- OSR1 (odd-skipped related transcription factor 1)
- TBX5 (T-box transcription factor 5)
- VPS54 (VPS54 subunit of GARP complex)

GO term: forelimb morphogenesis
The process in which the anatomical structures of the forelimb are generated and organized. The forelimbs are the front limbs of an animal, e.g. the arms of a human.
Identifier: GO:0035136
Parent terms: is a limb morphogenesis
Child terms with annotated genes: embryonic forelimb morphogenesis (3); post-embryonic forelimb morphogenesis (1)
